Curated Gene Ontology annotations of one organism
Evidence codes: ISS sequence or structural similarity

copper ion binding (molecular function, GO:0005507)
- PRNP (Major prion protein): enables, ISS

cytochrome-c oxidase activity (molecular function, GO:0004129)
- MT-CO2 (Cytochrome c oxidase subunit 2): enables, ISS; contributes to, ISS
- MT-CO3 (Cytochrome c oxidase subunit 3): enables, ISS

respiratory chain complex IV assembly (biological process, GO:0008535)
- MT-CO3: involved in, ISS

Golgi apparatus (cellular component, GO:0005794)
- PRNP: located in, ISS

membrane raft (cellular component, GO:0045121)
- PRNP: colocalizes with, ISS

mitochondrial inner membrane (cellular component, GO:0005743)
- MT-CO2: located in, ISS
- MT-CYB (Cytochrome b): located in, ISS
- MT-CO3: located in, ISS

plasma membrane (cellular component, GO:0005886)
- PRNP: located in, ISS

respiratory chain complex IV (cellular component, GO:0045277)
- MT-CO2: part of, ISS
- MT-CO3: part of, ISS

Organism: Tragelaphus imberbis
